# GO0007409 axonogenesis

Organism: Homo sapiens
Source: miEAA, miRWalk GO mature

microRNAs (86):
hsa-let-7a-5p, hsa-let-7b-5p, hsa-let-7c-5p, hsa-let-7d-5p, hsa-let-7f-5p, hsa-miR-1-3p, hsa-miR-101-3p, hsa-miR-103a-3p, hsa-miR-106a-5p, hsa-miR-106b-5p, hsa-miR-122-5p, hsa-miR-1229-3p, hsa-miR-124-3p, hsa-miR-125a-5p, hsa-miR-125b-5p, hsa-miR-1260b, hsa-miR-128-3p, hsa-miR-1307-3p, hsa-miR-130a-3p, hsa-miR-130b-3p, hsa-miR-132-3p, hsa-miR-135a-5p, hsa-miR-135b-5p, hsa-miR-145-5p, hsa-miR-148a-3p,
hsa-miR-148b-3p, hsa-miR-149-5p, hsa-miR-155-5p, hsa-miR-15a-5p, hsa-miR-16-5p, hsa-miR-17-5p, hsa-miR-181a-5p, hsa-miR-182-5p, hsa-miR-183-5p, hsa-miR-186-5p, hsa-miR-18a-5p, hsa-miR-192-5p, hsa-miR-193b-3p, hsa-miR-196a-5p, hsa-miR-19b-1-5p, hsa-miR-204-5p, hsa-miR-205-5p, hsa-miR-20a-5p, hsa-miR-21-5p, hsa-miR-210-3p, hsa-miR-214-3p, hsa-miR-215-5p, hsa-miR-22-3p, hsa-miR-222-3p, hsa-miR-223-3p,
hsa-miR-24-1-5p, hsa-miR-24-3p, hsa-miR-26b-5p, hsa-miR-27a-3p, hsa-miR-29a-3p, hsa-miR-29b-3p, hsa-miR-30a-5p, hsa-miR-30b-5p, hsa-miR-32-5p, hsa-miR-320a-3p, hsa-miR-328-3p, hsa-miR-331-3p, hsa-miR-335-5p, hsa-miR-339-5p, hsa-miR-345-5p, hsa-miR-34a-5p, hsa-miR-3620-3p, hsa-miR-374b-5p, hsa-miR-375-3p, hsa-miR-423-3p, hsa-miR-423-5p, hsa-miR-455-3p, hsa-miR-483-3p, hsa-miR-484, hsa-miR-500a-5p,
hsa-miR-520c-3p, hsa-miR-532-3p, hsa-miR-615-3p, hsa-miR-708-5p, hsa-miR-744-5p, hsa-miR-766-3p, hsa-miR-874-3p, hsa-miR-9-5p, hsa-miR-93-3p, hsa-miR-93-5p, hsa-miR-940
